microRNA set: positive regulation of epithelial to mesenchymal transition (GO:0010718)
Species: Homo sapiens
Database: miEAA, GO Annotations indirect mature

microRNAs (907):
hsa-miR-3689b-3p, hsa-miR-146b-5p, hsa-miR-6759-5p, hsa-miR-5692c, hsa-miR-1296-3p, hsa-miR-1324, hsa-miR-106a-5p, hsa-miR-7-5p, hsa-miR-139-3p, hsa-miR-3180-3p, hsa-miR-6814-5p, hsa-miR-6742-3p, hsa-miR-4672, hsa-miR-1323, hsa-miR-32-5p, hsa-miR-378i, hsa-miR-6780b-5p, hsa-miR-6768-5p, hsa-miR-3666, hsa-miR-150-3p, hsa-miR-6799-3p, hsa-miR-454-3p, hsa-miR-488-5p, hsa-miR-374b-5p, hsa-miR-200c-5p,
hsa-miR-378b, hsa-miR-4662a-5p, hsa-miR-6762-5p, hsa-miR-329-3p, hsa-miR-135b-5p, hsa-miR-891a-3p, hsa-miR-92a-3p, hsa-miR-4660, hsa-miR-148a-3p, hsa-miR-875-5p, hsa-miR-4295, hsa-miR-1252-3p, hsa-miR-1976, hsa-miR-6737-5p, hsa-miR-501-5p, hsa-miR-3136-5p, hsa-miR-3124-3p, hsa-miR-520h, hsa-miR-136-5p, hsa-miR-7151-3p, hsa-miR-4255, hsa-miR-595, hsa-miR-4253, hsa-miR-203a-3p, hsa-miR-7-1-3p,
hsa-miR-7515, hsa-miR-3144-3p, hsa-miR-5010-3p, hsa-miR-211-5p, hsa-miR-6752-5p, hsa-miR-1276, hsa-miR-1253, hsa-miR-4507, hsa-miR-302d-5p, hsa-miR-3175, hsa-miR-647, hsa-miR-4644, hsa-miR-5589-5p, hsa-miR-195-5p, hsa-miR-144-5p, hsa-miR-2113, hsa-miR-8082, hsa-miR-300, hsa-miR-4782-3p, hsa-miR-3140-3p, hsa-miR-605-3p, hsa-miR-122-3p, hsa-miR-486-5p, hsa-miR-3689a-3p, hsa-miR-218-5p,
hsa-miR-4722-5p, hsa-miR-7845-5p, hsa-miR-30c-1-3p, hsa-miR-519e-5p, hsa-miR-373-5p, hsa-miR-367-5p, hsa-miR-1267, hsa-miR-888-5p, hsa-miR-4298, hsa-miR-4795-5p, hsa-miR-4654, hsa-miR-4429, hsa-miR-490-3p, hsa-miR-762, hsa-miR-4464, hsa-miR-6807-5p, hsa-miR-574-3p, hsa-miR-4736, hsa-miR-331-3p, hsa-miR-5008-3p, hsa-miR-1184, hsa-miR-466, hsa-miR-4763-3p, hsa-miR-223-5p, hsa-miR-3679-3p,
hsa-miR-5192, hsa-miR-190a-5p, hsa-miR-3942-3p, hsa-miR-769-3p, hsa-miR-3646, hsa-miR-8076, hsa-miR-7110-5p, hsa-miR-3940-5p, hsa-miR-483-5p, hsa-miR-30a-3p, hsa-miR-4668-5p, hsa-miR-4741, hsa-miR-1250-3p, hsa-miR-6770-5p, hsa-miR-32-3p, hsa-miR-200a-5p, hsa-miR-5699-5p, hsa-miR-323a-3p, hsa-miR-513a-5p, hsa-miR-4284, hsa-miR-4707-5p, hsa-miR-8485, hsa-miR-7108-5p, hsa-miR-548at-5p, hsa-miR-383-3p,
hsa-miR-7106-5p, hsa-miR-147a, hsa-miR-3166, hsa-miR-3184-3p, hsa-miR-142-3p, hsa-miR-590-5p, hsa-miR-6769a-5p, hsa-miR-498-5p, hsa-miR-587, hsa-miR-5582-3p, hsa-miR-4290, hsa-miR-4516, hsa-miR-15a-3p, hsa-miR-200b-3p, hsa-miR-29c-3p, hsa-miR-4257, hsa-miR-6777-3p, hsa-miR-100-5p, hsa-miR-663b, hsa-miR-3941, hsa-miR-8061, hsa-miR-196b-5p, hsa-miR-1246, hsa-miR-4703-5p, hsa-miR-6788-5p,
hsa-miR-3605-5p, hsa-miR-126-5p, hsa-miR-4465, hsa-miR-99a-5p, hsa-miR-144-3p, hsa-let-7a-3p, hsa-miR-6737-3p, hsa-miR-200a-3p, hsa-miR-4742-5p, hsa-miR-6895-5p, hsa-miR-5011-5p, hsa-miR-6783-3p, hsa-miR-6743-3p, hsa-miR-5008-5p, hsa-miR-4529-5p, hsa-miR-1207-5p, hsa-miR-4664-5p, hsa-miR-219a-5p, hsa-miR-19a-3p, hsa-miR-6733-5p, hsa-miR-378d, hsa-miR-1260b, hsa-miR-381-3p, hsa-miR-18b-5p, hsa-miR-623,
hsa-miR-5196-5p, hsa-miR-3976, hsa-miR-511-3p, hsa-miR-4423-5p, hsa-miR-4692, hsa-miR-93-5p, hsa-miR-4439, hsa-miR-639, hsa-miR-3192-5p, hsa-miR-6862-5p, hsa-miR-663a, hsa-miR-655-3p, hsa-miR-15b-5p, hsa-miR-3614-5p, hsa-miR-4769-5p, hsa-miR-6778-3p, hsa-miR-6715a-3p, hsa-miR-6731-5p, hsa-miR-379-5p, hsa-miR-4799-5p, hsa-miR-607, hsa-miR-504-3p, hsa-miR-4478, hsa-miR-193a-3p, hsa-miR-6893-5p,
hsa-miR-27a-3p, hsa-miR-212-3p, hsa-miR-29a-3p, hsa-miR-34b-3p, hsa-miR-3649, hsa-miR-510-3p, hsa-miR-548an, hsa-miR-515-5p, hsa-miR-5692a, hsa-miR-181a-5p, hsa-miR-3173-5p, hsa-miR-151a-3p, hsa-miR-4790-3p, hsa-miR-877-3p, hsa-miR-138-5p, hsa-miR-101-5p, hsa-miR-6824-5p, hsa-miR-4651, hsa-miR-574-5p, hsa-miR-378a-3p, hsa-miR-6515-5p, hsa-miR-149-5p, hsa-miR-5692b, hsa-miR-6077, hsa-miR-424-5p,
hsa-miR-2467-5p, hsa-miR-190a-3p, hsa-miR-3126-5p, hsa-miR-516a-3p, hsa-miR-130a-3p, hsa-miR-4800-5p, hsa-miR-503-3p, hsa-miR-17-5p, hsa-miR-374a-5p, hsa-miR-10a-5p, hsa-miR-7847-3p, hsa-miR-6895-3p, hsa-miR-608, hsa-miR-6804-5p, hsa-miR-106a-3p, hsa-miR-6758-5p, hsa-miR-519b-3p, hsa-miR-3143, hsa-miR-6729-3p, hsa-miR-532-3p, hsa-miR-760, hsa-miR-519a-3p, hsa-miR-197-3p, hsa-miR-633, hsa-miR-18a-5p,
hsa-miR-552-3p, hsa-miR-30c-5p, hsa-miR-874-3p, hsa-miR-204-5p, hsa-miR-4279, hsa-miR-145-5p, hsa-miR-377-3p, hsa-let-7c-5p, hsa-miR-320b, hsa-miR-370-3p, hsa-miR-30e-3p, hsa-miR-216b-3p, hsa-miR-362-3p, hsa-miR-30c-2-3p, hsa-miR-6830-5p, hsa-miR-512-5p, hsa-miR-519d-3p, hsa-miR-4755-5p, hsa-miR-670-3p, hsa-miR-569, hsa-miR-1226-3p, hsa-miR-29b-2-5p, hsa-miR-192-3p, hsa-miR-6747-3p, hsa-miR-576-5p,
hsa-miR-30e-5p, hsa-miR-194-3p, hsa-miR-3148, hsa-miR-548ah-5p, hsa-miR-135a-5p, hsa-miR-372-3p, hsa-miR-548az-5p, hsa-miR-1185-1-3p, hsa-miR-4492, hsa-miR-4732-5p, hsa-miR-4694-3p, hsa-miR-539-5p, hsa-miR-4757-5p, hsa-miR-432-3p, hsa-miR-3617-5p, hsa-miR-216a-5p, hsa-miR-3978, hsa-miR-4317, hsa-miR-155-5p, hsa-miR-541-3p, hsa-miR-214-3p, hsa-miR-4524a-3p, hsa-miR-6074, hsa-miR-4649-3p, hsa-miR-4675,
hsa-miR-2278, hsa-miR-4271, hsa-miR-329-5p, hsa-miR-185-5p, hsa-miR-128-1-5p, hsa-miR-5003-5p, hsa-miR-223-3p, hsa-miR-221-3p, hsa-miR-5590-3p, hsa-miR-204-3p, hsa-miR-33a-5p, hsa-miR-6855-3p, hsa-miR-3150b-3p, hsa-miR-548g-5p, hsa-miR-582-5p, hsa-miR-520a-3p, hsa-miR-3714, hsa-miR-150-5p, hsa-miR-4728-3p, hsa-miR-3913-5p, hsa-miR-208b-3p, hsa-miR-542-5p, hsa-miR-7155-5p, hsa-miR-302f, hsa-miR-33b-3p,
hsa-miR-5697, hsa-miR-335-5p, hsa-miR-765, hsa-miR-6760-5p, hsa-miR-3619-3p, hsa-miR-339-5p, hsa-miR-1277-5p, hsa-miR-616-3p, hsa-miR-548g-3p, hsa-miR-106b-5p, hsa-miR-5011-3p, hsa-miR-654-5p, hsa-miR-6849-3p, hsa-miR-4456, hsa-miR-143-3p, hsa-miR-4434, hsa-miR-30b-3p, hsa-miR-101-3p, hsa-miR-583, hsa-miR-6809-5p, hsa-let-7a-5p, hsa-miR-4430, hsa-miR-6747-5p, hsa-miR-378f, hsa-miR-491-5p,
hsa-miR-6785-5p, hsa-miR-451a, hsa-miR-30a-5p, hsa-miR-887-5p, hsa-miR-130b-3p, hsa-miR-580-3p, hsa-miR-6766-5p, hsa-miR-3188, hsa-miR-6781-5p, hsa-miR-4251, hsa-miR-153-5p, hsa-miR-6856-5p, hsa-miR-548l, hsa-miR-4746-3p, hsa-miR-6812-5p, hsa-miR-3065-5p, hsa-miR-6757-5p, hsa-miR-520g-3p, hsa-miR-514a-3p, hsa-miR-199a-5p, hsa-miR-183-3p, hsa-miR-29b-1-5p, hsa-miR-1587, hsa-miR-4695-5p, hsa-miR-3200-5p,
hsa-miR-4789-3p, hsa-miR-606, hsa-miR-302b-3p, hsa-miR-937-5p, hsa-miR-8062, hsa-miR-190b-5p, hsa-miR-1468-3p, hsa-miR-6877-5p, hsa-miR-4667-5p, hsa-miR-4505, hsa-miR-6501-3p, hsa-miR-1224-3p, hsa-miR-371b-5p, hsa-miR-3665, hsa-miR-4324, hsa-miR-7-2-3p, hsa-miR-4779, hsa-miR-6818-5p, hsa-miR-5701, hsa-miR-744-3p, hsa-miR-6806-5p, hsa-miR-6889-3p, hsa-miR-1260a, hsa-miR-4455, hsa-miR-550a-3p,
hsa-miR-5091, hsa-let-7g-5p, hsa-miR-6888-3p, hsa-miR-6769b-5p, hsa-miR-6504-3p, hsa-miR-154-5p, hsa-miR-2276-5p, hsa-miR-943, hsa-miR-4656, hsa-miR-6892-3p, hsa-miR-363-5p, hsa-miR-3120-5p, hsa-miR-93-3p, hsa-miR-450a-1-3p, hsa-miR-1-3p, hsa-miR-1185-2-3p, hsa-miR-1273h-5p, hsa-miR-5586-3p, hsa-miR-7162-5p, hsa-miR-6875-5p, hsa-miR-3680-3p, hsa-miR-766-3p, hsa-miR-143-5p, hsa-miR-610, hsa-miR-34a-3p,
hsa-miR-26a-5p, hsa-miR-6511a-5p, hsa-miR-4299, hsa-miR-520c-3p, hsa-miR-6842-5p, hsa-miR-455-3p, hsa-miR-324-5p, hsa-miR-409-3p, hsa-miR-208a-3p, hsa-miR-371a-5p, hsa-miR-361-5p, hsa-miR-299-3p, hsa-miR-449a, hsa-miR-7843-3p, hsa-miR-631, hsa-miR-6715b-5p, hsa-miR-4786-3p, hsa-miR-6836-5p, hsa-miR-3123, hsa-miR-18a-3p, hsa-miR-7977, hsa-miR-6744-3p, hsa-miR-4316, hsa-miR-133b, hsa-miR-376a-5p,
hsa-miR-4489, hsa-miR-4483, hsa-miR-6793-5p, hsa-miR-9-5p, hsa-miR-3613-3p, hsa-miR-3153, hsa-miR-766-5p, hsa-miR-133a-3p, hsa-miR-5699-3p, hsa-miR-4496, hsa-miR-7159-5p, hsa-miR-6867-5p, hsa-miR-22-3p, hsa-miR-556-5p, hsa-miR-146b-3p, hsa-miR-1264, hsa-miR-4498, hsa-miR-107, hsa-miR-6852-5p, hsa-miR-449c-5p, hsa-miR-4272, hsa-miR-4729, hsa-miR-1297, hsa-miR-7854-3p, hsa-miR-6865-3p,
hsa-miR-153-3p, hsa-miR-3609, hsa-miR-604, hsa-miR-3681-3p, hsa-miR-488-3p, hsa-miR-375-3p, hsa-miR-1292-3p, hsa-miR-1249-5p, hsa-miR-365a-3p, hsa-miR-24-3p, hsa-miR-4265, hsa-miR-933, hsa-miR-3689c, hsa-miR-5703, hsa-miR-3150a-3p, hsa-miR-600, hsa-miR-483-3p, hsa-miR-6780a-5p, hsa-miR-4731-5p, hsa-miR-6749-3p, hsa-miR-4446-3p, hsa-miR-7976, hsa-miR-616-5p, hsa-miR-1229-3p, hsa-miR-3662,
hsa-miR-5009-5p, hsa-miR-5002-5p, hsa-miR-3180, hsa-miR-4768-3p, hsa-miR-34b-5p, hsa-miR-6499-3p, hsa-miR-3688-5p, hsa-miR-4646-5p, hsa-miR-510-5p, hsa-miR-34a-5p, hsa-miR-652-3p, hsa-miR-1827, hsa-miR-499b-5p, hsa-miR-4278, hsa-miR-5680, hsa-miR-4517, hsa-miR-33a-3p, hsa-miR-4666a-3p, hsa-miR-3664-3p, hsa-let-7f-1-3p, hsa-miR-30d-3p, hsa-miR-412-3p, hsa-miR-3942-5p, hsa-miR-4468, hsa-miR-301a-3p,
hsa-miR-7114-5p, hsa-miR-181c-5p, hsa-miR-421, hsa-miR-373-3p, hsa-miR-4725-3p, hsa-miR-6857-3p, hsa-miR-99b-5p, hsa-miR-8058, hsa-miR-127-5p, hsa-miR-19b-3p, hsa-miR-505-3p, hsa-miR-378h, hsa-miR-507, hsa-miR-6516-5p, hsa-miR-6500-3p, hsa-miR-199a-3p, hsa-miR-4433b-3p, hsa-miR-4764-5p, hsa-miR-320c, hsa-miR-6887-3p, hsa-miR-495-5p, hsa-miR-5089-5p, hsa-miR-320a-3p, hsa-miR-452-5p, hsa-miR-2682-3p,
hsa-miR-6513-5p, hsa-miR-363-3p, hsa-miR-4677-3p, hsa-miR-506-5p, hsa-miR-4322, hsa-miR-6838-3p, hsa-miR-4789-5p, hsa-miR-4728-5p, hsa-miR-3122, hsa-miR-6835-3p, hsa-let-7f-5p, hsa-miR-2115-3p, hsa-miR-31-5p, hsa-miR-6797-5p, hsa-miR-8063, hsa-miR-4514, hsa-miR-342-5p, hsa-miR-6884-5p, hsa-miR-376c-3p, hsa-miR-4691-3p, hsa-miR-202-5p, hsa-miR-4747-5p, hsa-miR-30b-5p, hsa-miR-939-5p, hsa-miR-3121-3p,
hsa-miR-3973, hsa-miR-4480, hsa-miR-6808-5p, hsa-miR-548e-5p, hsa-miR-6816-5p, hsa-miR-378c, hsa-miR-92a-2-5p, hsa-miR-6778-5p, hsa-miR-519c-3p, hsa-miR-4433a-3p, hsa-miR-3911, hsa-miR-5006-3p, hsa-miR-4740-3p, hsa-miR-7152-5p, hsa-miR-511-5p, hsa-miR-744-5p, hsa-miR-4263, hsa-miR-6832-3p, hsa-miR-570-3p, hsa-miR-5682, hsa-miR-7849-3p, hsa-miR-3938, hsa-miR-7156-3p, hsa-miR-641, hsa-miR-490-5p,
hsa-miR-1292-5p, hsa-miR-6789-5p, hsa-miR-320d, hsa-miR-665, hsa-miR-489-3p, hsa-miR-3927-3p, hsa-miR-25-3p, hsa-miR-3975, hsa-miR-4433b-5p, hsa-miR-4761-3p, hsa-miR-15a-5p, hsa-miR-526b-3p, hsa-miR-4796-3p, hsa-miR-128-3p, hsa-miR-877-5p, hsa-miR-603, hsa-miR-340-3p, hsa-miR-548t-5p, hsa-miR-6512-5p, hsa-miR-516b-3p, hsa-miR-4783-5p, hsa-miR-9500, hsa-miR-3196, hsa-miR-3678-3p, hsa-miR-6727-3p,
hsa-miR-1910-3p, hsa-miR-495-3p, hsa-miR-6758-3p, hsa-miR-543, hsa-miR-5197-3p, hsa-miR-4463, hsa-miR-205-5p, hsa-miR-182-5p, hsa-miR-425-5p, hsa-miR-27b-3p, hsa-miR-133a-5p, hsa-miR-7154-3p, hsa-miR-5689, hsa-miR-8083, hsa-miR-4471, hsa-miR-1266-3p, hsa-miR-129-5p, hsa-miR-6715b-3p, hsa-miR-302a-5p, hsa-miR-425-3p, hsa-miR-6871-3p, hsa-miR-193a-5p, hsa-miR-3529-3p, hsa-miR-301b-3p, hsa-miR-3529-5p,
hsa-miR-192-5p, hsa-miR-410-3p, hsa-miR-193b-3p, hsa-let-7b-3p, hsa-miR-4421, hsa-miR-20b-5p, hsa-miR-6756-5p, hsa-miR-503-5p, hsa-miR-186-5p, hsa-miR-302d-3p, hsa-miR-944, hsa-miR-3179, hsa-miR-1301-3p, hsa-miR-206, hsa-miR-210-3p, hsa-miR-3929, hsa-miR-1283, hsa-miR-106b-3p, hsa-miR-450b-5p, hsa-miR-378e, hsa-miR-6878-5p, hsa-miR-4760-5p, hsa-miR-2392, hsa-miR-548aw, hsa-miR-8089,
hsa-miR-548x-5p, hsa-miR-551b-5p, hsa-miR-6766-3p, hsa-miR-642a-5p, hsa-miR-4474-3p, hsa-miR-708-5p, hsa-miR-6891-3p, hsa-miR-6729-5p, hsa-miR-548u, hsa-miR-149-3p, hsa-miR-506-3p, hsa-miR-4325, hsa-miR-6781-3p, hsa-miR-6783-5p, hsa-miR-125a-5p, hsa-miR-5089-3p, hsa-miR-6826-3p, hsa-miR-8085, hsa-miR-1343-5p, hsa-miR-4748, hsa-miR-5700, hsa-miR-6838-5p, hsa-miR-561-3p, hsa-miR-4438, hsa-miR-5702,
hsa-miR-6776-5p, hsa-miR-6873-5p, hsa-miR-548aj-5p, hsa-miR-1302, hsa-miR-496, hsa-miR-372-5p, hsa-miR-125a-3p, hsa-miR-5787, hsa-miR-6740-3p, hsa-miR-3652, hsa-miR-6819-5p, hsa-miR-6793-3p, hsa-miR-30d-5p, hsa-miR-219b-3p, hsa-miR-3157-3p, hsa-miR-16-1-3p, hsa-miR-3661, hsa-miR-1193, hsa-miR-5693, hsa-miR-23a-5p, hsa-miR-593-3p, hsa-miR-6792-3p, hsa-miR-7162-3p, hsa-miR-4648, hsa-miR-3187-3p,
hsa-miR-6795-3p, hsa-miR-5698, hsa-miR-6072, hsa-miR-302c-5p, hsa-miR-499a-5p, hsa-let-7e-5p, hsa-miR-615-3p, hsa-miR-4643, hsa-miR-2682-5p, hsa-miR-6839-3p, hsa-miR-23b-5p, hsa-miR-5688, hsa-miR-4776-5p, hsa-miR-548o-3p, hsa-miR-4802-5p, hsa-miR-137-3p, hsa-miR-2110, hsa-miR-1233-5p, hsa-miR-6831-5p, hsa-miR-6501-5p, hsa-miR-96-3p, hsa-miR-4513, hsa-miR-3690, hsa-miR-1294, hsa-miR-624-3p,
hsa-miR-6864-5p, hsa-miR-342-3p, hsa-miR-6847-5p, hsa-miR-6763-5p, hsa-miR-185-3p, hsa-miR-1343-3p, hsa-miR-873-5p, hsa-miR-422a, hsa-miR-630, hsa-miR-126-3p, hsa-miR-26b-5p, hsa-miR-887-3p, hsa-miR-140-5p, hsa-miR-874-5p, hsa-miR-3185, hsa-miR-6731-3p, hsa-miR-1178-5p, hsa-miR-449b-5p, hsa-miR-940, hsa-miR-6880-5p, hsa-miR-3151-5p, hsa-miR-656-3p, hsa-miR-5001-5p, hsa-miR-122b-5p, hsa-miR-5047,
hsa-miR-582-3p, hsa-miR-4649-5p, hsa-miR-188-5p, hsa-miR-7157-3p, hsa-miR-6832-5p, hsa-miR-9-3p, hsa-miR-3913-3p, hsa-miR-6818-3p, hsa-miR-1228-3p, hsa-miR-224-5p, hsa-miR-4528, hsa-miR-3679-5p, hsa-miR-141-3p, hsa-miR-181b-5p, hsa-miR-34c-3p, hsa-miR-3149, hsa-miR-16-5p, hsa-miR-4693-3p, hsa-miR-642b-5p, hsa-miR-6883-5p, hsa-miR-6131, hsa-miR-485-5p, hsa-miR-124-3p, hsa-miR-675-5p, hsa-miR-369-3p,
hsa-miR-497-5p, hsa-miR-216a-3p, hsa-miR-4283, hsa-miR-200b-5p, hsa-miR-6779-5p, hsa-miR-2467-3p, hsa-miR-514b-3p, hsa-miR-4784, hsa-miR-3691-3p, hsa-miR-125b-5p, hsa-miR-885-5p, hsa-miR-619-3p, hsa-miR-889-3p, hsa-miR-500a-5p, hsa-miR-6845-5p, hsa-miR-4679, hsa-miR-548av-3p, hsa-miR-1911-3p, hsa-miR-6739-5p, hsa-miR-4700-5p, hsa-miR-429, hsa-miR-6868-3p, hsa-miR-3119, hsa-miR-4502, hsa-miR-6829-5p,
hsa-miR-132-3p, hsa-miR-196a-3p, hsa-miR-5690, hsa-miR-544b, hsa-miR-302b-5p, hsa-miR-92b-3p, hsa-miR-8059, hsa-miR-3620-5p, hsa-miR-4306, hsa-miR-10b-5p, hsa-miR-6740-5p, hsa-miR-98-5p, hsa-miR-3651, hsa-miR-7161-5p, hsa-miR-557, hsa-miR-1185-5p, hsa-miR-4269, hsa-miR-142-5p, hsa-miR-4446-5p, hsa-miR-145-3p, hsa-miR-1236-3p, hsa-miR-1200, hsa-miR-33b-5p, hsa-miR-484, hsa-miR-6825-5p,
hsa-miR-21-5p, hsa-miR-20a-5p, hsa-miR-23a-3p, hsa-miR-4469, hsa-miR-296-3p, hsa-miR-3135b, hsa-miR-4477a, hsa-miR-183-5p, hsa-miR-4423-3p, hsa-miR-4755-3p, hsa-miR-1180-3p, hsa-miR-3177-3p, hsa-miR-410-5p, hsa-miR-4795-3p, hsa-miR-122-5p, hsa-miR-4722-3p, hsa-miR-7160-5p, hsa-miR-217-5p, hsa-miR-6782-5p, hsa-miR-4533, hsa-miR-6894-5p, hsa-miR-548f-5p, hsa-miR-4646-3p, hsa-miR-939-3p, hsa-miR-6799-5p,
hsa-miR-1207-3p, hsa-miR-8084, hsa-miR-4765, hsa-miR-374a-3p, hsa-miR-5739, hsa-let-7f-2-3p, hsa-miR-146a-5p, hsa-miR-29b-3p, hsa-miR-4534, hsa-miR-4691-5p, hsa-miR-324-3p, hsa-miR-3156-5p, hsa-miR-6132, hsa-miR-4296, hsa-miR-3924, hsa-miR-6831-3p, hsa-miR-6745, hsa-miR-98-3p, hsa-miR-431-5p, hsa-miR-196a-5p, hsa-miR-6796-5p, hsa-let-7b-5p, hsa-miR-548au-3p, hsa-miR-3162-3p, hsa-miR-4635,
hsa-miR-548c-3p, hsa-miR-448, hsa-let-7d-5p, hsa-miR-34c-5p, hsa-miR-1293, hsa-miR-629-5p, hsa-miR-103a-3p
